Transcription factor: Hnrnpu (heterogeneous nuclear ribonucleoprotein U)
Species: Mus musculus
Database: TransmiR v3, ChIP-seq

Level 1: binding at a predicted promoter (2):
mmu-mir-101c, mmu-mir-6236
